Organism: Homo sapiens
Source: Harmonizome dataset Tabula Sapiens Gene-Cell Associations
Set type: cell type
Association: gene-cell type associations by differential expression of gene across cell types
Measurement: gene expression by RNA-seq

Genes (100):
- OLFM4 (olfactomedin 4)
- LGR5 (leucine rich repeat containing G protein-coupled receptor 5)
- ASCL2 (achaete-scute family bHLH transcription factor 2)
- CLDN15 (claudin 15)
- RGMB (repulsive guidance molecule BMP co-receptor b)
- CCL25 (C-C motif chemokine ligand 25)
- SLC12A2 (solute carrier family 12 member 2)
- RNF43 (ring finger protein 43)
- PIWIL2 (piwi like RNA-mediated gene silencing 2)
- REG3A (regenerating family member 3 alpha)
- CDCA7 (cell division cycle associated 7)
- TSPAN8 (tetraspanin 8)
- CNDP1 (carnosine dipeptidase 1)
- BCL2L14 (BCL2 like 14)
- ONECUT2 (one cut homeobox 2)
- VIL1 (villin 1)
- UMODL1 (uromodulin like 1)
- SMPD3 (sphingomyelin phosphodiesterase 3)
- GOLM1 (golgi membrane protein 1)
- CERS6 (ceramide synthase 6)
- DHRS11 (dehydrogenase/reductase 11)
- NRARP (NOTCH regulated ankyrin repeat protein)
- AXDND1 (axonemal dynein light chain domain containing 1)
- MALRD1 (MAM and LDL receptor class A domain containing 1)
- GCNT1 (glucosaminyl (N-acetyl) transferase 1)
- CIMAP1C (ciliary microtubule associated protein 1C)
- SLC38A11 (solute carrier family 38 member 11)
- EPHB2 (EPH receptor B2)
- EDN1 (endothelin 1)
- MISP (mitotic spindle positioning)
- KCNJ3 (potassium inwardly rectifying channel subfamily J member 3)
- MYB (MYB proto-oncogene, transcription factor)
- EPHB1 (EPH receptor B1)
- CDK6 (cyclin dependent kinase 6)
- ADCK5 (aarF domain containing kinase 5)
- IFT172 (intraflagellar transport 172)
- PIGR (polymeric immunoglobulin receptor)
- SPIRE2 (spire type actin nucleation factor 2)
- BCL2L15 (BCL2 like 15)
- CPS1 (carbamoyl-phosphate synthase 1)
- ADH1C (alcohol dehydrogenase 1C (class I), gamma polypeptide)
- TMEM171 (transmembrane protein 171)
- PLCB3 (phospholipase C beta 3)
- ACSL5 (acyl-CoA synthetase long chain family member 5)
- IYD (iodotyrosine deiodinase)
- GPR35 (G protein-coupled receptor 35)
- ADGRG7 (adhesion G protein-coupled receptor G7)
- EPCAM (epithelial cell adhesion molecule)
- HBEGF (heparin binding EGF like growth factor)
- CENPV (centromere protein V)
- NFE2L3 (NFE2 like bZIP transcription factor 3)
- NR1I2 (nuclear receptor subfamily 1 group I member 2)
- GPR160 (G protein-coupled receptor 160)
- TUFT1 (tuftelin 1)
- NCOA7 (nuclear receptor coactivator 7)
- OASL (2'-5'-oligoadenylate synthetase like)
- CLDN23 (claudin 23)
- DACH1 (dachshund family transcription factor 1)
- EPHX2 (epoxide hydrolase 2)
- TTC36 (tetratricopeptide repeat domain 36)
- GUCY2C (guanylate cyclase 2C)
- MYO10 (myosin X)
- TMEM41A (transmembrane protein 41A)
- CCND2 (cyclin D2)
- PDGFA (platelet derived growth factor subunit A)
- HCRTR1 (hypocretin receptor 1)
- HSPA1B (heat shock protein family A (Hsp70) member 1B)
- FZD5 (frizzled class receptor 5)
- GDF15 (growth differentiation factor 15)
- PRR15L (proline rich 15 like)
- SMTNL1 (smoothelin like 1)
- CIB2 (calcium and integrin binding family member 2)
- CYP3A5 (cytochrome P450 family 3 subfamily A member 5)
- TMEM25 (transmembrane protein 25)
- PBLD (phenazine biosynthesis like protein domain containing)
- TFAP4 (transcription factor AP-4)
- DNAJC22 (DnaJ heat shock protein family (Hsp40) member C22)
- TOB1 (transducer of ERBB2, 1)
- F2RL1 (F2R like trypsin receptor 1)
- KCP (kielin cysteine rich BMP regulator)
- BTNL8 (butyrophilin like 8)
- RAMP1 (receptor activity modifying protein 1)
- MKRN2OS (MKRN2 opposite strand)
- FAM3B (FAM3 metabolism regulating signaling molecule B)
- LGALS4 (galectin 4)
- DNASE1 (deoxyribonuclease 1)
- NHERF4 (NHERF family PDZ scaffold protein 4)
- REEP6 (receptor accessory protein 6)
- SLC52A1 (solute carrier family 52 member 1)
- CYP2W1 (cytochrome P450 family 2 subfamily W member 1)
- TRIM54 (tripartite motif containing 54)
- MT1G (metallothionein 1G)
- SMIM24 (small integral membrane protein 24)
- ITPKA (inositol-trisphosphate 3-kinase A)
- UGT2B17 (UDP glucuronosyltransferase family 2 member B17)
- PLAGL2 (PLAG1 like zinc finger 2)
- PIP5K1B (phosphatidylinositol-4-phosphate 5-kinase type 1 beta)
- QTRT1 (queuine tRNA-ribosyltransferase catalytic subunit 1)
- CLDN9 (claudin 9)
- DMBT1 (deleted in malignant brain tumors 1)

Gene set: Small_Intestine-intestinal crypt stem cell
intestinal crypt stem cell from small intestine associated with CL_0002250 (Tabula Sapiens)
